# MHC class Ib protein complex

Organism: Canis lupus familiaris
Source: Gene Ontology annotations
Aspect: cellular component
Evidence codes: IEA electronic annotation

A transmembrane protein complex composed of a MHC class Ib alpha chain and, in most cases, an invariant beta2-microglobin chain, and with or without a bound peptide or lipid antigen. Class Ib here refers to non-classical class I molecules, such as those of the CD1 or HLA-E gene families.

Genes annotated directly (1):
- B2M (beta-2-microglobulin): part of, IEA

Identifier: GO:0032398
Parent terms: is a MHC protein complex
